Organism: Macaca mulatta
Source: Gene Ontology annotations
Aspect: molecular function
Evidence codes: IBA biological aspect of ancestor; IEA electronic annotation

Genes annotated directly (1):
- CYP27B1 (cytochrome P450 family 27 subfamily B member 1): enables, IBA; IEA

GO term: calcidiol 1-monooxygenase activity
Catalysis of the reaction: calcidiol + H+ + NADPH + O2 = calcitriol + H2O + NADP+.
Identifier: GO:0004498
Synonyms: 25-hydroxy vitamin D3 1-alpha-hydroxylase activity; 25-hydroxycholecalciferol 1-hydroxylase activity; calcidiol,NADPH:oxygen oxidoreductase (1-hydroxylating)
Parent terms: is a oxidoreductase activity, acting on paired donors, with incorporation or reduction of molecular oxygen, reduced iron-sulfur protein as one donor, and incorporation of one atom of oxygen
